Organism: Homo sapiens
Source: Harmonizome dataset Pathway Commons Protein-Protein Interactions
Set type: interacting protein
Association: protein-protein associations from low-throughput or high-throughput protein-protein interaction data
Measurement: association by data aggregation

Genes (15):
PNRC1, GAPDH, NR0B2, SRC, PSMC5, HLF, RANBP9, PRDX6, HAX1, NCOA1, COPS5, EIF3I, TNNI2, PNRC2, NSD1

Gene list: HNF4G
hepatocyte nuclear factor 4, gamma.  (NCBI Entrez Gene Database, 3174)
Link: http://www.ncbi.nlm.nih.gov/gene/3174
